Organism: Drosophila melanogaster
Source: FlyBase phenotype annotations (phenotypic class, or the anatomical structure affected)

Genes whose perturbation gives this phenotype (86):
- east (enhanced adult sensory threshold): east<hop-1> (maternal effect) PMID:12665554
- hh (hedgehog): hh<hs.PI> (conditional ts) PMID:9367426; hh<αTub84B.PB> (posterior) PMID:9367426; hh<αTub84B.PB> (anterior & trichome) PMID:9367426; 11 more
- pk (prickle): pk<sple-1>
- taw (tawny): taw<1> (female)
- Sam-S (S-adenosylmethionine Synthetase): Sams<M6> PMID:9613611; Sams<M6> (germline clone) PMID:9613611
- EcR (Ecdysone receptor): EcR<E261st> PMID:10488333; EcR<A483T> PMID:10488333
- cype (cyclope): cype<03771> PMID:11514451
- ds (dachsous): ds<UAO71> PMID:12176328; ds<UAO71> (cell non-autonomous, somatic clone) PMID:12176328
- stt (spotty): stt<2>
- morgue (modifier of rpr and grim, ubiquitously expressed): morgue<126> PMID:21302253; morgue<457> PMID:21302253
- cpl (cupola): cpl<1>
- ft (fat): ft<15> (cell non-autonomous, somatic clone) PMID:12176328
- mis (misproportioned): mis<1> (female)
- ATP7 (ATP7): ATP7<ΔP17> PMID:16251357
- Debcl (Death executioner Bcl-2): Debcl<KO-unspecified> PMID:19088092
- rub (rubroad): rub<1>
- l(1)3Bb (lethal (1) 3Bb): l(1)3Bb<5> PMID:4631596; l(1)3Bb<6> PMID:4631596; l(1)3Bb<7> PMID:4631596; 1 more
- pAbp (poly(A) binding protein): Pab<1>
- CTCF (CTCF): CTCF<GE24185> PMID:26715665; CTCF<EY15833> PMID:26715665
- cvw (convexwing): cvw<1> (female)
- hth (homothorax): hth<C1> (male, somatic clone) PMID:10529430
- twg (twisted genitals): twg<1>
- wg (wingless): wg<l-12> (heat sensitive) PMID:8608866; wg<hs.PN> PMID:8608866
- Dic61B (Dynein intermediate chain at 61B): Dic61B<f07138> (dorsal) PMID:22145020
- brm (brahma): brm<2> PMID:35666088
- abd-A: abd-A<Uab-HH1> (ectopic) PMID:12397101
- MED31 (Mediator complex subunit 31): MED31<1> (maternal effect) PMID:18083158
- Hsp60A (Heat shock protein 60A): Hsp60A<F230>; Hsp60A<HM21>
- fez (freeze): fez<1> (male)
- tRNA:Ser-TGA-1-1 (transfer RNA:Serine-TGA 1-1): tRNA:Ser-TGA-1-1<UGG.G26A> PMID:35143655
- por (porcupine): por<PB16> PMID:8985181
- tant (tantalus): tant<2> (ectopic) PMID:11397012; tant<2> PMID:11397012
- Dp (DP transcription factor): Dp<a1> PMID:9271122; Dp<a3> PMID:9271122
- ge (genitalless): ge<1>
- E(z) (Enhancer of zeste): E(z)<Trm> (ectopic) PMID:11729158
- dpp (decapentaplegic): dpp<αTub84B.PZ> (somatic clone) PMID:10409497
- esg (escargot): esg<unspecified> PMID:2123463
- ef (elfin): ef<1>
- defl (deflated): defl<unspecified> (pharate adult stage) PMID:19326441
- Ras85D (Ras oncogene at 85D): Ras85D<06677>
- gpp (grappa): gpp<1A> (male) PMID:15371351; gpp<94A> (male) PMID:15371351; gpp<72A> (male) PMID:15371351
- en (engrailed): en<Apa> PMID:9367426; en<Es> PMID:9367426; en<αTub84B.PZ> (anterior & trichome) PMID:9367426; 3 more
- Cyp301a1 (Cytochrome P450 301a1): Cyp301a1<f02301> PMID:22574182
- endos (endosulfine): endos<S067006> PMID:21852956
- Rab23 (Rab23): Rab23<51> PMID:20124028
- Su(var)3-7 (Suppressor of variegation 3-7): Su(var)3-7<9> PMID:12136016
- Catsup (Catecholamines up): Catsup<11> PMID:10471719
- prom (prominin): prom<04012b> PMID:11782408
- pic (piccolo): pic<1>
- Sxl (Sex lethal): Sxl<M12> (male) PMID:11222155
- v(3)03699 (v(3)03699): v(3)03699<03699>
- sct (scooped thickvein): sct<1>
- mys (myospheroid): mys<11> (somatic clone) PMID:2340808
- Abd-B: Abd-B<Fab7-2> PMID:18987027; Abd-B<iab6,7-P6.1> (male) PMID:9165128; Abd-B<iab6,7-P18.1> (male) PMID:9165128; 2 more
- l(3)73Cd (lethal (3) 73Cd): l(3)73Cd<2> PMID:2118870
- stx (stuxnet): stx<d77> PMID:27326929; stx<2> (somatic clone) PMID:27326929
- mr (morula): mr<1> PMID:9342047; mr<2> PMID:9342047
- vg (vestigial): vg<X>
- mod(mdg4) (modifier of mdg4): mod(mdg4)<GS23019> PMID:26715665
- ash1 (absent, small, or homeotic discs 1): ash1<B1> PMID:35666088
- Mp (Multiplexin): Mp<f07253> PMID:21477650; Mp<f03008> PMID:21477650
- mib (miniature bristles): mib<1>; mib<1> (posterior)
- crooked-setae (crooked setae): crooked-setae<2> (female)
- rp (rotated penis): rp<1>
- Cyp6t3 (Cytochrome P450 6t3): bb<3>; bb<T6> PMID:2558962; bb<first>; 6 more
- glide (glide): glide<1>
- Egfr (Epidermal growth factor receptor): Egfr<top-CA> PMID:10409497; Egfr<f7> PMID:10409497
- rea (rearranged tergites): rea<1>
- uex (unextended): uex<4>; uex<7>; uex<2>; 3 more
- ftz (fushi tarazu): ftz<Ual3> PMID:7557378; ftz<Ual1> PMID:7557378
- upd1 (unpaired 1): upd1<sisC-5> PMID:10879541
- Eip93F (Ecdysone-induced protein 93F): Eip93F<4> PMID:22308414
- split-thorax (split thorax): split-thorax<1>
- abt (abnormal tergites): abt<1>
- trx (trithorax): trx<1> PMID:35666088; trx<E2> PMID:35666088
- l(1)10Ad (lethal (1) 10Ad): l(1)10Ad<11>; l(1)10Ad<9>
- bi (bifid): bi<omb-282> PMID:9367427; bi<D13-1> (female) PMID:9108065; bi<omb-282> (posterior) PMID:9367427; 7 more
- ix (intersex): ix<2> PMID:7789766; ix<3> PMID:7789766; ix<1> PMID:7789766
- sc (scute): sc<L3> PMID:28306017; sc<A> PMID:28306017; sc<D1> PMID:28306017; 1 more
- smo (smoothened): smo<3> (anterior, somatic clone) PMID:11795937
- Mad (Mothers against dpp): Mad<12> (somatic clone) PMID:10409497
- Scruffy (Scruffy): Scruffy<1> (anterior) PMID:9367427
- bie (bientot): bie<2> PMID:2492966; bie<RO64> PMID:2492966; bie<3> PMID:2492966
- fj (four-jointed): fj<d1> (cell non-autonomous, somatic clone) PMID:12176328
- mc (microchaetae): mc<2> (female)
- Altered-abdomen (Altered abdomen): Altered-abdomen<1>

Further genes annotated to more specific terms (46):
- ken (ken and barbie)
- Efa6 (Exchange factor for Arf 6)
- fkh (fork head)
- klar (klarsicht)
- lin (lines)
- Dlish (Dachs ligand with SH3s)
- sge (shifted genitals)
- frm (farmer)
- loco (locomotion defects)
- sub (subito)
- Glut1 (Glucose transporter 1)
- Prosbeta6 (Proteasome beta6 subunit)
- chico (chico)
- Ubx (Ultrabithorax)
- dally (division abnormally delayed)
- cos (costa)
- dac (dachshund)
- sim (single-minded)
- ptc (patched)
- Poxn (Pox neuro)
- vir (virilizer)
- pat (patchytergum)
- lgh (longhaired)
- egh (egghead)
- Fili (Fish-lips)
- Asx (Additional sex combs)
- bab1 (bric a brac 1)
- tfc (triforce)
- fs(2)43Ei (female sterile (2) 43Ei)
- sx (sexcombless)
- Pka-C1 (Protein kinase, cAMP-dependent, catalytic subunit 1)
- Utx (Utx histone demethylase)
- pns (pinstripe)
- Scm (Sex comb on midleg)
- dsx (doublesex)
- Pcl (Polycomblike)
- kkv (krotzkopf verkehrt)
- Q (Queer wing)
- Dll (Distal-less)
- Pc (Polycomb)
- exd (extradenticle)
- ScsbetaG (Succinyl-coenzyme A synthetase beta subunit, GDP-forming)
- bab2 (bric a brac 2)
- her (hermaphrodite)
- thvd (thick vein delta)
- kay (kayak)

Phenotype: abdominal tergite
The dorsal plate (sclerite) of an adult abdominal segment.
Identifier: FBbt:00004476
Parent terms: is a sclerite; is a dorsal ectoderm derivative; part of adult abdominal segment; part of adult external abdomen
Child terms with annotated genes: abdominal tergite marginal bristle (3); abdominal tergite 1 (9); abdominal tergite 2 (9); abdominal tergite 3 (8); abdominal tergite 4 (13); abdominal tergite 5 (21); abdominal tergite 6 (26); abdominal tergite 7 (13); abdominal tergite 8 (2); epiproct (10); epandrium (12); surstylus (15); cercus (18); tergite anterior compartment (3); tergite posterior compartment (2)
